PMC7934645 F2
Homo sapiens, Enrichr library PFOCR Pathways 2023

Study: PMC7934645
Set type: genes read from a pathway figure of a published paper
Resource: https://pfocr.wikipathways.org/

Genes (12):
- EGFR (epidermal growth factor receptor)
- FOXC2 (forkhead box C2)
- FOXF2 (forkhead box F2)
- FOXQ1 (forkhead box Q1)
- HDAC3 (histone deacetylase 3)
- IRF2BPL (interferon regulatory factor 2 binding protein like)
- MAZ (MYC associated zinc finger protein)
- NCOR1 (nuclear receptor corepressor 1)
- SFRP1 (secreted frizzled related protein 1)
- TIMP3 (TIMP metallopeptidase inhibitor 3)
- VEGFC (vascular endothelial growth factor C)
- WNT5A (Wnt family member 5A)
